# STK38 (serine/threonine kinase 38)

Organism: Homo sapiens
Source: KEA3, Cheng.PPI library
Content: binding partners compiled by Cheng and colleagues

Interacting proteins (16):
- TRIM25 (tripartite motif containing 25)
- GTF2F2 (general transcription factor IIF subunit 2)
- MYSM1 (Myb like, SWIRM and MPN domains 1)
- VHL (von Hippel-Lindau tumor suppressor)
- ARRB1 (arrestin beta 1)
- MOB2 (MOB kinase activator 2)
- ARRB2 (arrestin beta 2)
- YWHAB (tyrosine 3-monooxygenase/tryptophan 5-monooxygenase activation protein beta)
- MOB1A (MOB kinase activator 1A)
- CTDP1 (CTD phosphatase 1)
- MOB1B (MOB kinase activator 1B)
- ISG15 (ISG15 ubiquitin like modifier)
- HERC5 (HECT and RLD domain containing E3 ubiquitin protein ligase 5)
- YWHAZ (tyrosine 3-monooxygenase/tryptophan 5-monooxygenase activation protein zeta)
- TCF3 (transcription factor 3)
- S100B (S100 calcium binding protein B)
